# congenital myasthenic syndrome 21

Organism: Xenopus laevis
Source: Alliance of Genome Resources disease annotations
Evidence codes: IEA electronic annotation

A congenital myasthenic syndrome characterized by autosomal recessive inheritance of hypotonia, apneas, and feeding difficulties that has material basis in homozygous or compound heterozygous mutation in the SLC18A3 gene on chromosome 10q11.

Associated genes (2):
- slc18a3.L (solute carrier family 18 (vesicular acetylcholine transporter), member 3 L homeolog): implicated via orthology, IEA based on SLC18A3 (Hsa)
- slc18a3.S (solute carrier family 18 (vesicular acetylcholine transporter), member 3 S homeolog): implicated via orthology, IEA based on SLC18A3 (Hsa)

Identifier: DOID:0110672
Synonyms: CMS21; congenital myasthenic syndrome 21, presynaptic; SLC18A3-RELATED CONDITION
Parent terms: is a autosomal recessive disease; is a congenital myasthenic syndrome
